# positive regulation of interferon-alpha production

Organism: Gallus gallus
Source: Gene Ontology annotations
Aspect: biological process
Evidence codes: IBA biological aspect of ancestor; IEA electronic annotation

Any process that activates or increases the frequency, rate, or extent of interferon-alpha production.

Genes annotated directly (1):
- HSPD1 (heat shock protein family D (Hsp60) member 1): involved in, IBA; IEA

Genes annotated directly: involved in, IEA (9):
TLR3, STAT1, TLR4, IRF7, IFIH1, IRF5, PTPN22, SETD2, DHX36

Identifier: GO:0032727
Synonyms: up regulation of interferon-alpha production; up-regulation of interferon-alpha production; upregulation of interferon-alpha production
Parent terms: is a positive regulation of type I interferon production; is a regulation of interferon-alpha production
Regulates: positively regulates interferon-alpha production
